# ASCL2 (achaete-scute family bHLH transcription factor 2)

Organism: Homo sapiens
Source: DoRothEA, low-confidence levels D and E
Confidence scale: A (highest, curated) to E (lowest, predicted from motifs or co-expression)

Confidence E, positive mode of regulation (483):
FAHD2A, CIZ1, EMC1, CYB561D1, TNC, IL12RB1, FA2H, YWHAH, CLN3, WDR89, ITGAL, MYO5A, KAZN, TMOD1, ADAM33, MCEE, IKBKE, ACRBP, SAPCD2, KIF12, CNGA3, NBPF20, C19orf25, RABGAP1L, DAXX,
SH2D3C, PRSS36, PLCB2, PTK7, OAS2, ADAD2, HEPACAM2, SUFU, ANKRD34B, SLC41A1, KIF7, MATK, IQSEC3, SNAI3, LPCAT4, NCF4, KCNQ1, ARMH4, CHPF, HCST, ADD1, ADAP2, EML2, FGF1, NUDT14,
CSF1R, CHMP4C, USP4, CHEK1, CD2, KCNJ5-AS1, ARHGEF10L, CD248, DNMT3B, GATA3, TTC22, LILRB1, MUC5B, RILPL2, THEM6, MYCL, CD300A, CIROZ, GSTK1, AP1S1, NPBWR2, TYSND1, TROAP, CORO1A, ADARB1,
FURIN, RAB26, DENND1C, TDP1, FNTB, GZMA, GRM7, PASK, ARTN, MYH2, NFKBID, FN3K, NT5DC1, RBBP8NL, ARHGAP24, PTPN6, TYROBP, GPSM3, ALDH1A1, FERMT1, CARMIL3, BORCS6, SLC16A5, KLHL21, NCKAP1L,
PTPN18, SLA2, AMN, PSD4, ERBB2, ZMYM4, DEF8, ARHGAP45, DUSP16, CAPN1, PSTPIP1, WAS, AP2M1, ADCK5, DEGS2, ARHGAP27, ITGB7, SASH3, OVGP1, FFAR4, HMGB1, WSCD1, IL17RD, DENND4A, ARHGDIB,
NSD1, FILIP1L, RTN4R, BCL11B, AIFM3, CAPN15, ZNF70, NICOL1, MROH6, POU6F1, DAPP1, CDC14A, ARRDC1, RUSC1, MDGA2, BRI3BP, TNFRSF18, ZNF688, AMDHD2, OAS1, WNT10A, CYP46A1, PZP, NHERF1, TEX264,
FAAP100, IL17RE, MARK2, TMSB4X, NOD2, JAG2, CYP2W1, NBEAL2, DACT1, LYL1, POU2AF1, APH1A, P2RX7, HNF1B, COMTD1, GRAMD2A, CMC1, FMR1NB, ELFN1, RNPEP, FAM13A, ARHGEF19, BLNK, AIF1, CLDN7,
EXO1, TRADD, EPHB2, CFB, CNOT6, TCF20, FAM110A, ALDH3B1, ARHGAP4, KCNE3, GBP5, CCL7, FGD3, ZNF518A, BATF, CYBA, PLCH2, PPP1R16A, CBX4, ST3GAL5, RGS10, TMC8, ARMC7, CD33, ZWINT,
GLMP, SELPLG, CHD9, IL18, NADK2, EFNA4, LTBP4, IRF8, SPI1, H2BC17, TEDC1, TMEM201, SLC37A4, NEK8, RPS6KA1, RARG, RTP4, SYTL1, INKA1, GINS2, NUP210, GIMAP5, DEF6, BPIFB3, PARVG,
NPEPL1, CMTM5, IRX4, CATSPERQ, CDT1, GSTT2, WNT4, CARD9, LMTK3, CCNDBP1, STXBP2, SBK1, SLC24A5, GMIP, VPS16, PLEK2, LSP1, DYDC2, BIN2, PCP2, CFHR3, SDC1, MAP4K4, OR10K2, SRGAP3,
GAA, RGS14, UNC93B1, NEK1, P2RX5, FGFR4, CSRP1, SLC46A3, KHK, KLK13, FOXH1, TMEM102, EPHB3, RNF43, BTK, CLIP1, CALHM6, CTSD, RPS6KA2, SLC67A1, SLC44A1, ZSCAN26, INF2, TSPAN14, ACER2,
FBXL19, REEP4, FDXR, CCDC61, LTB, CARMIL2, TBC1D2, ZSCAN31, LST1, SLC15A3, C16orf86, VNN2, C9orf152, SAMD10, CCSER1, METRN, CLN6, CTNNA2, NUDT16L1, FGD2, VAMP8, PRDX5, MAN1A2, TESMIN, CIMAP2,
RNASET2, LRRC45, USP36, FAM78A, TTN, H2AC17, CGREF1, TKFC, TEP1, GPX1, LPAR5, CFHR4, PIGQ, FOXJ1, SMC5, ILDR1, ACTL10, ITGB2, AOC2, PYM1, SLC66A3, TMA7, ADGRG5, ITGB1BP2, IKZF1,
LAMTOR4, ANGPTL6, ZNF668, BCL11A, PMFBP1, PARP3, WWP2, CBX2, ADPGK, GZMM, VAV3, ELMO3, GAPT, RASAL3, TSLIG3C, ADORA2B, FRAT1, SLC37A2, ERBB3, SPATA20, FNDC10, VILL, LPAR2, STPG1, TBC1D8,
PPFIA3, SAMD13, CDA, CCDC88B, WTAP, OSCAR, CTSG, CAMSAP3, PAQR4, CDHR1, HDAC10, PSMD2, RAB43, LY86, AP1G2, MPDZ, SPATA31G1, IRF5, COL7A1, FBXL8, ADAP1, CD244, TRIM14, ACHE, ZDHHC17,
CMSS1, CFAP263, FXYD3, KRTCAP3, PASD1, GPR160, MYO1F, TRPM2, RPL36AL, ANO9, NBPF9, MCF2L, LDLRAP1, IL11RA, LMNTD2, ASTL, TRPV4, PAK1, APOBR, IRGM, MPHOSPH10, TMEM160, TMIGD3, CX3CR1, ARL5B,
LSR, SRM, PTK2B, SNX16, SPINT1, CPXCR1, ZDHHC2, BLM, SCMH1, SH3BP1, GRIP1, SOWAHD, CORO2A, CLIP4, OSBPL7, TNK1, ABCA7, CFAP184, TMSB10, GON7, IL27RA, CLTA, OR10P1, CIDEC, CCNI2,
DOK2, RAC2, SSUH2, GAL3ST4, EFNA3, SH2D4A, S1PR5, NAGPA, TRAPPC6A, SPN, LINGO1, ATAD2, DNAH9, CNTN3, SYCE1L, OTUD6B, SYK, TAF10, PIM3, DENND2D, NTAQ1, CCDC137, TEDC2, OR10K1, ZDHHC12,
IPO13, ZNF296, IL10RA, CCDC88C, DCLK1, GRN, BCAM, NBPF11, MIF4GD, PRXL2B, PYCARD, KCNN4, YDJC, SLC68A1, VENTX, GHR, GRTP1, FCHO1, OR2D2, YRDC, NIN, C2, SYTL3, ATP6V1G1, TBX2,
CACNA1H, ST14, LAMA2, WIZ, TMEM79, NECAB2, FIRRM, PHEX
